Organism: Homo sapiens
Source: Enrichr library Rare Diseases GeneRIF Gene Lists
Set type: genes associated with a disease
Resource: https://www.ncbi.nlm.nih.gov/gene/about-generif

Genes (154):
ABCA4, ABCC4, ABCC6, ADGRV1, AIPL1, ALMS1, AP3B1, AP3B2, AP3M1, APOA1, ARL6, ARMS2, ASIP, ASPM, B3GALNT1, BBS1, BBS10, BBS2, BBS4, BBS5, BBS7, BBS9, BEST1, BLOC1S1, BLOC1S2,
BLOC1S3, BLOC1S6, C2, CA4, CABP4, CACNA1F, CDH23, CEP290, CERKL, CFB, CFH, CHI3L1, CNGA1, CNGA3, CNGB1, CNGB3, CRB1, CRX, CRYAA, DCXR, DTNBP1, EDN3, EDNRB, EFEMP1, ELOVL4,
EPG5, F2RL3, FRMD7, G6PC3, GABRA5, GNAI3, GNAT1, GPNMB, GPR143, GRM6, GUCA1A, GUCY2D, HDAC4, HERC2, HPS1, HPS3, HPS4, HPS5, HPS6, IMPDH1, INHBA, IRF4, KIT, KXD1, LGALS3,
LRAT, LRBA, LYST, MAP1LC3B, MC1R, MERTK, MITF, MKKS, MLANA, MLPH, MYO7A, MYOC, NBEA, NDP, NR2E3, NRL, NYX, OCA2, OPA3, OPN1LW, OPN1SW, OPTN, PAX3, PAX6, PCDH15,
PDE6A, PDE6B, PI4K2A, PMEL, PRPF3, PRPF31, PRPF8, PRPH2, RAB27A, RAB27B, RAB32, RAB38, RAB7A, RAB9A, RDH12, RDH5, RGR, RHO, RIMS1, RLBP1, RNU4ATAC, ROM1, RP1, RP2, RP9,
RPE65, RPGR, RPGRIP1, RS1, RUNX1, SAG, SEMA4A, SLC24A4, SLC24A5, SLC38A8, SLC45A2, SNAI2, SOX10, SPRED1, TFF1, TH, TIMP3, TRIM32, TTC8, TTPA, TULP1, TYR, TYRP1, UNC119, UNC13D,
USH1C, USH1G, USH2A, VPS33A

Gene set: Albinism
